microRNA set: FAM189A1
Species: Homo sapiens
Database: miEAA, miRTarBase mature

microRNAs (1):
hsa-miR-335-5p
